Organism: Homo sapiens
Source: Probes & Drugs

Targets (4):
- ALDH1A1 (aldehyde dehydrogenase 1 family member A1): biochemical pActivity 4.4
- AMPC: biochemical pActivity 4.25
- CYP2C19 (cytochrome P450 family 2 subfamily C member 19): biochemical pActivity 4.55
- CYP2C9 (cytochrome P450 family 2 subfamily C member 9): biochemical pActivity 4.75

Compound: WAY-296904
